Compound: Ixabepilone
Species: Homo sapiens
Database: DSigDB
Evidence: approved drug, PubChem bioassay activity

Targets (15):
- TUBA1A (tubulin alpha 1a)
- TUBA1B (tubulin alpha 1b)
- TUBA1C (tubulin alpha 1c)
- TUBA3C (tubulin alpha 3c)
- TUBA3E (tubulin alpha 3e)
- TUBA4A (tubulin alpha 4a)
- TUBB (tubulin beta class I)
- TUBB1 (tubulin beta 1 class VI)
- TUBB2A (tubulin beta 2A class IIa)
- TUBB2B (tubulin beta 2B class IIb)
- TUBB3 (tubulin beta 3 class III)
- TUBB4A (tubulin beta 4A class IVa)
- TUBB4B (tubulin beta 4B class IVb)
- TUBB6 (tubulin beta 6 class V)
- TUBB8 (tubulin beta 8 class VIII)
